Candidiasis of the esophagus
Homo sapiens, DisGeNET, all sources

UMLS: C0239295
Class: Disease or Syndrome

Score below 0.1, mostly text-mined (12):
DEFB4A, DEFB103B, DEFB103A, DEFB4B, ATP12A, ATP4A, HLA-DMA, IL1B, IL17A, STAT1, ADAM17, ADGRV1
